Aortic root dilatation
Homo sapiens, DisGeNET, all sources

UMLS: C0238669
Class: Anatomical Abnormality

Score below 0.1, mostly text-mined (15):
FBN1 AGTR1 ARSB FBN2 GZMK HLA-DQB2 HLA-DRB1 HLA-DRB5 SMAD4 PTPN11 REN CCL19 SIRT1 RAET1L NLRP6
